positive regulation of angiotensin-activated signaling pathway
Rattus norvegicus, Gene Ontology annotations

Any process that activates or increases the frequency, rate or extent of the angiotensin-activated signaling pathway.

Identifier: GO:0110063
Parent terms: is a positive regulation of G protein-coupled receptor signaling pathway; is a regulation of angiotensin-activated signaling pathway
Regulates: positively regulates angiotensin-activated signaling pathway
Aspect: biological process
Evidence codes: IEA electronic annotation; ISO sequence orthology

Genes annotated directly (1):
- Prkca (protein kinase C, alpha): involved in, IEA; ISO
